Organism: Schizosaccharomyces pombe
Source: PomBase single-locus phenotype annotations

Genes whose perturbation gives this phenotype (4):
- bub1 (protein kinase Bub1): bub1(1-585) (partial_amino_acid_deletion, Not assayed or wild type, microscopy) PMID:16360688; bub1-K762M (amino_acid_mutation, Not assayed or wild type, microscopy) PMID:16360688; bub1delta (deletion, microscopy) PMID:16360688; 1 more
- fta2 (CENP-P family protein Fta2): fta2-9A (amino_acid_mutation, Not assayed or wild type, microscopy) PMID:39016088; fta2-9D (amino_acid_mutation, Not assayed or wild type, microscopy) PMID:39016088
- bub3 (mitotic spindle checkpoint WD repeat protein Bub3): bub3delta (deletion, microscopy) PMID:16360688
- mph1 (dual-specificity protein kinase Mph1): mph1delta (deletion, microscopy) PMID:16360688

Further genes annotated to more specific terms (9):
- cnp3 (centromere protein)
- ctf8 (DNA replication factor C complex subunit Ctf8)
- dcc1 (Ctf18 RFC-like complex subunit Dcc1)
- moa1 (meikin)
- pds5 (sister chromatid cohesion factor Pds5)
- rec12 (DNA topoisomerase type II (DSB-forming) Rec12/Spo11)
- rec7 (meiotic recombination protein Rec7)
- rec8 (meiotic cohesin complex kleisin subunit Rec8)
- sgo1 (shugoshin Sgo1)

Phenotype: equational sister chromatid separation at meiosis I
A cellular process phenotype in which meiotic sister chromatid separation occurs in meiosis I due to erroneous merotelic kinetochore attachment.
Identifier: FYPO:0008202
Parent terms: is a abnormal meiotic sister chromatid segregation
Child terms with annotated genes: sister kinetochore dissociation in meiotic metaphase I with  equational sister chromatid  segregation in meiosis I (10)
